Organism: Homo sapiens
Source: miEAA, miRWalk GO mature

microRNAs (20):
- hsa-miR-193b-3p
- hsa-miR-7-5p
- hsa-miR-650
- hsa-miR-24-3p
- hsa-miR-192-5p
- hsa-miR-145-5p
- hsa-miR-342-5p
- hsa-miR-21-5p
- hsa-miR-155-5p
- hsa-miR-10a-5p
- hsa-miR-324-3p
- hsa-miR-2110
- hsa-miR-455-3p
- hsa-miR-26b-5p
- hsa-miR-335-5p
- hsa-miR-320a-3p
- hsa-miR-124-3p
- hsa-miR-106b-5p
- hsa-miR-484
- hsa-miR-877-3p

microRNA set: GO0043983 histone h4 k12 acetylation
